Organism: Homo sapiens
Source: Harmonizome dataset GO Cellular Component Annotations 2025
Set type: cellular component
Association: gene-cellular component associations from curated gene annotations
Measurement: association by literature curation

Genes (48):
- CCNA1 (cyclin A1)
- CCNA2 (cyclin A2)
- CCNB1 (cyclin B1)
- CCNB2 (cyclin B2)
- CCNB3 (cyclin B3)
- CCNC (cyclin C)
- CCND1 (cyclin D1)
- CCND2 (cyclin D2)
- CCND3 (cyclin D3)
- CCNE1 (cyclin E1)
- CCNE2 (cyclin E2)
- CCNF (cyclin F)
- CCNG1 (cyclin G1)
- CCNG2 (cyclin G2)
- CCNH (cyclin H)
- CCNI (cyclin I)
- CCNI2 (cyclin I family member 2)
- CCNJ (cyclin J)
- CCNJL (cyclin J like)
- CCNK (cyclin K)
- CCNL1 (cyclin L1)
- CCNL2 (cyclin L2)
- CCNO (cyclin O)
- CCNP (cyclin P)
- CCNQ (cyclin Q)
- CCNY (cyclin Y)
- CDK1 (cyclin dependent kinase 1)
- CDK10 (cyclin dependent kinase 10)
- CDK11A (cyclin dependent kinase 11A)
- CDK11B (cyclin dependent kinase 11B)
- CDK12 (cyclin dependent kinase 12)
- CDK13 (cyclin dependent kinase 13)
- CDK14 (cyclin dependent kinase 14)
- CDK16 (cyclin dependent kinase 16)
- CDK2 (cyclin dependent kinase 2)
- CDK3 (cyclin dependent kinase 3)
- CDK4 (cyclin dependent kinase 4)
- CDK5 (cyclin dependent kinase 5)
- CDK5R1 (cyclin dependent kinase 5 regulatory subunit 1)
- CDK5R2 (cyclin dependent kinase 5 regulatory subunit 2)
- CDK6 (cyclin dependent kinase 6)
- CDK7 (cyclin dependent kinase 7)
- CDK8 (cyclin dependent kinase 8)
- CDPF1 (cysteine rich DPF motif domain containing 1)
- CKS1B (CDC28 protein kinase regulatory subunit 1B)
- CKS2 (CDC28 protein kinase regulatory subunit 2)
- CNPPD1 (cyclin Pas1/PHO80 domain containing 1)
- MNAT1 (MNAT1 component of CDK activating kinase)

Gene list: cyclin-dependent protein kinase holoenzyme complex
Cyclin-dependent protein kinases (CDKs) are enzyme complexes that contain a kinase catalytic subunit associated with a regulatory cyclin partner. (Gene Ontology, GO_0000307)
Link: http://amigo.geneontology.org/amigo/term/GO:0000307
